Organism: Homo sapiens
Source: GTRD 20.06 (part 4 of 7)
Method: at least one ChIP-seq meta-cluster of the factor in the promoter, -1000 to +100 bp from the transcription start site

Bound genes, continued:
TMEM38A, KAT6B, ENSG00000172014, PRXL2C, MIR199B, CNOT3, PAQR8, ALG1, PAN2, DDR1, ENSG00000269981, HUWE1, ZC3H4, WDR36, ALG6, CYCS, GLB1L3, RPL26P4, ENTPD5, PTPA, UBR7, C1orf174, H1-0, NDUFAF4, CXCL2,
SIK2, NUDT16L2P, ZBTB9, AIFM2, LINC01511, KDM3A, ELF3, MIPEP, IFI16, SSPN, COMMD2, ENSG00000237854, ARHGEF7, SDR39U1, ADGRG3, FOXD1, LIPA, KLRG1, CSTF3-DT, C18orf63, RTL6, ASB8, ENSG00000230104, RASL10A, AC006511.4,
KLHL32, STK25, LINC01433, VTI1B, ANKRD55-AS1, TERLR1, EIF2AK3-AS1, AC051619.8, COX5B, ENSG00000283023, TET3, GMPR2, HAX1, ZBTB10, HAUS1, SPATA2, MYOCD, ENSG00000241535, ATP1B2, ODF2L, RANGAP1, AC058791.1, ENSG00000231566, PCYOX1, MIR4674,
RNU5E-1, TDP1, IRF2BP2, HNRNPUL1, POM121C, ENSG00000259642, MIR219A1, Z97653.1, GOLGA4, MRPL30, NDUFAB1, CD101-AS1, TNFSF11, ASPNAT, COPA, NRG2, CMC2, TTF1, HOXB2, ENSG00000250129, EFCAB5, H6PD, ACTN1-DT, TARDBP, SLC16A12,
MAP1LC3B2, CTRB1, ENSG00000184220, BCL2L12, PDCD11, CXCL12, LOC101929609, SLC25A38, RIPPLY2, ECHDC2, ZSWIM6, IDH3G, ARPC5, TSNAXIP1, ICAM1, HK2-DT, STRADB, MYOM2, KBTBD7, PRRC1, AP001120.1, ENSG00000282527, FGFR4, NDUFB10, MAP3K14,
CA8, CRIM1, HJV, C1QTNF12, ENSG00000265168, DICER1-AS1, ENSG00000278952, CDC42BPB, JADE2, TPD52L1, TRAP1, ENSG00000279048, ATP6V1H, JUN, ZNF706, SMARCD3, TAPT1, ENSG00000275515, ARHGAP1, YAE1, AC124283.1, HAPLN2, GPR108, EPHA5-AS1, SSX7,
PRMT7, ENDOD1, AL592071.1, ENSG00000279198, ENSG00000249494, MBD1, LSM6, DUSP1, SMARCB1, ISOC2, ENSG00000280420, UMPS, SH3BP2, PCDH7, MRPS33, AC023302.1, LRRC14, HAUS3, ENSG00000267321, GIT1, ATXN7L2, OTUB2, NDFIP2-AS1, LOC107985101, ENSG00000279257,
ENSG00000231856, ENSG00000258633, HSD17B10, AC027243.1, ANKRD29, BMAL2, AC118754.2, MLC1, MAGEB2, ENSG00000233098, PMP22, CCDC7, GMDS, SHCBP1L, LINC01234, ENSG00000260233, PACS2, CD44-DT, H2BC26, MORC1, N4BP2, ENSG00000262810, LRP6, RWDD3-DT, STUB1-DT,
TNFRSF25, GPC3, ENSG00000248127, ENSG00000263146, RNF121, PAFAH2, TMEM91, TRIM58, TTC22, PTGFRN, GIMAP5, ENSG00000269139, MRPL50, DSCR4, FOXRED1, GRIN2A, POLR3GL, IMPDH1, USP49, ENSG00000260173, SMOX, TEC, TMEM59L, AGBL3, ZRANB2-DT,
GARS1, MIR31HG, SULF2, KHDRBS1, ADD2, CCNA2, ENSG00000259826, ENSG00000255508, ITSN2, BAP1, EPB41L5, RANBP9, PDE8A, ADAMTS7P1, PDS5B, RPL7, SYNE2, LSR, IL27, GNG12-AS1, GALNT11, SEM1, MTA1-DT, RAB35, SAE1,
TBC1D30, PKD1, VASH2, PDCD5, CEBPZ, MITD1, ZNF329, GABPA, MEIKIN, CHURC1, SH3BP5L, WAC, GHET1, CAMLG, TSC22D1-AS1, ZCCHC17, FPGS, COX8CP1, ZC3H14, FOXJ3, ENSG00000260851, NPM3, DIP2C, PLB1, TRIP13,
NCAPH2, ENSG00000267519, IL20RB, XYLB, ENSG00000283528, MROH1, ENSG00000237021, TIMM9, GAS2L1, COL4A1, H3C1, RTN4R, HOXB-AS1, DPF1, CDC50B, ENDOG, AC130343.2, EHBP1, MIR141, GOT2, TEX56P, GLT1D1, GEMIN6, IGF2R, AL662797.1,
ENSG00000229766, TTLL5, CYP4V2, ICE2, MAIP1, RWDD3, STX4, NPHP1, ENSG00000256206, ENSG00000240063, ALOX12, PLEKHG3, SNHG11, AC023347.1, ENSG00000266575, CALCA, AP006621.1, ENSG00000267477, RORB, MAP3K8, TRBC2, HTR7P1, TGDS, AP003068.3, RPL17,
EFS, RNA5SP357, NUBPL, AC137630.3, AC079949.1, METTL22, HENMT1, SLC35A5, SLC12A6, NNAT, TANC1, DYSF, GTPBP4, SNORD84, AL160313.1, TM9SF2, TRAF1, KDELR3, SEC62, E2F7, VPS13A, TMEM92, WIZ, JOSD1, AC017083.1,
MOSPD1, ENSG00000258704, THAP8, RHOBTB1, ENSG00000258186, ENSG00000258465, TFCP2L1, FOXO4, GAD2, ZNF100, IFT54, EFHC2, GATAD1, LINC00863, DNALI1, PHPT1, ENSG00000159239, MICAL1, NFXL1, RRP12, EVA1A, ENSG00000283162, HELT, STX10, SDSL,
PDCL, MAGEA12, ENSG00000230695, IRF3, FRG1JP, TOMM40, TEX19, PLP2, TEK, GNAQ, SPACA1, NUP205, LRRC42, ZFR2, EPHA4, MIR1-1HG, SCHLAP1, ZNF302, ENSG00000217801, WDR5B, COL5A1, SMYD4, ADAMTS1, KIAA0319, ZNF511,
ZBED11, POLR3E, IFT52, ADAM10, AC243571.2, KLF13, UBASH3B, MANSC1, TOM1L2, UBXN10-AS1, EIF3J-DT, MDC1, AVPI1, ARRDC2, ACSL4, SCYL2, RPL7P17, FAM53A, STEAP2, ELAVL3, LAMA4, CASP8AP2, ENSG00000253320, HEY1, CCDC50,
PPP1R15B, MICU3, NACC2, WDR38, PPM1D, CT47C1, DSG2, PRDX2, SKIL, PPP4R3A, SCN3B, SLC20A1, B3GAT2, ALDH9A1, APBB2, TNNI3, TMEM178B, PGAP4, NEIL1, NHEJ1, PAX8, PNRC2, DBF4B, USP3-AS1, PTBP3,
ENSG00000227766, COX20, FRMPD4, NT5DC1, ENSG00000272663, ENSG00000215317, GPSM3, ADRA1A, SHC2, GALNT2, LOC101929494, RNF41, ALDH5A1, WDR54, EVI5, CHURC1-FNTB, ENSG00000231599, GGA3, ZBBX, CEP19, ASAH1, SELENOW, RNU6-7, GNPDA2, CHTF8,
ENSG00000233850, POLR3B, KPNA1, PLAU, ANKFY1, ARRB1, ENSG00000215398, AC021016.3, SUGT1P4-STRA6LP, CENPE, HAND2, FXN, TBC1D19, THSD4, OSBPL6, ME1, ZNF300P1, AL137060.3, MYEF2, POGZ, RAD51-AS1, ARAP3, MAP3K9-DT, HELB, AL137856.1,
CLASP2, GPR39, MCOLN1, CRYAB, AC015802.4, ST14, TMEM120B, MIR6790, FUT4, USP12, TCF19, ENSG00000280194, TUBA3FP, ENSG00000280852, AC068473.5, ACSM3, TBCD, DDX39B-AS1, SNHG7, POFUT3, SNORA74D, NCAPD3, TGIF2, ENSG00000232380, MIR4536-1,
PHLDA1, BMP3, ENSG00000251131, AVIL, GLRA1, MAP3K1, LRP8, ADNP, EBF1, EN1, ARFGEF1, TBC1D25, ABRAXAS1, NEK2, ENSG00000235510, EIF3A, TLE5, TPP2, HLA-L, NUP188, SLC35G1, LINC01285, CERS6, GLRX5, APOL2,
OAF, SLC35F2, NCOR2, SLC40A1, AC074044.1, CFAP58, ZNF331, STKLD1, AC103925.1, AC087164.1, EOLA2-DT, SHLD3, PPP3CB, LINC01143, NOS1AP, SORT1, TASP1, TMEM70, ENSG00000225398, AC013403.2, CDC6, GAGE10, MAL2, UBE2B, NEMP2,
FAM13A, AC106739.1, LRRC45, RASSF8, ACBD4, SUCLG2-DT, DEPDC4, KCNS1, YIPF1, KTN1, MIA3, KIAA1586, SART3, ENSG00000214189, TM9SF1, GTF2B, NDUFA11, BUB3, ENSG00000180071, SLC16A7, LINC03057, AL133520.1, HEMK2, WBP4, AC068790.3,
BCRP2, RAPGEF4, TENT4B, SERAC1, MTRF1L, ENSG00000275359, HSPA5-DT, MSL3P1, LPCAT1, SLC60A2, CHCHD3, ATP7B, SNX3, SEC61G-DT, CHKA, RSRP1, ANXA3, ENSG00000254854, ENSG00000283549, MEX3B, FLVCR1, PARD3B, AL031123.2, GART, GCC2,
LHCGR, CFAP418, VLDLR, ATXN2-AS, CDK18, FAM13B, LINC01252, SLC18B1, ENSG00000279063, KDSR, SLC35F6, MAML2, DLX2-DT, QTMAN, ADGRV1, POLR3G, SNX2, SSX1, IL6R, MSANTD1, LYN, HNRNPF, STXBP2, MCF2, LOC105372988,
NBEAL1, REEP3, GNG2, PIGU, MAGOHB, ENSG00000197536, PPEF1, MIOS, YIF1B, ACADM, FYCO1, SHISA8, MOB1B, ZNF500, ENSG00000236255, GLUD1P3, PDS5A, SRP9, RPUSD3, TWIST1, LAPTM4A, CDCA7L, TRIP6, AL133551.1, CWC25,
COL1A1, NIPSNAP3B, SLC45A2, CHP2, ENSG00000255507, MPDZ, TCP10L, TSPAN14, GPN3, HEY2, LOC105372244, ZKSCAN2-DT, ASIC3, AL445685.1, HPSE, PEAK3, SATB2-AS1, ENSG00000261804, LMBR1, NUP214, ENSG00000275559, MAN1A2, SETDB1, SHANK2, GPNMB,
ZNF880, CIMAP2, DLG3-AS1, COPB2, ENSG00000235501, CERT1, BCL9L, AQP1, LINC01815, TLCD5, NR1H3, DYRK3, NFATC2, AC012574.1, PLCL1, MBTD1, ATAD1, ARID4A, HECW2, MOB4, SERGEF, CCP110, MFGE8, ENSG00000262481, CEMIP2,
LINC01547, KATNBL1, MRPS23, SCARA3, SBDSP1, SYNJ2, OSGEP, SNORD58B, LOC124904687, DOCK2, DNAJB2, GAK, HAR1B, ACVR1B, COG1, SMIM20, RNU6-1, BCYRN1, RPL27A, RPN2, ENSG00000255136, MLST8, ENSG00000273049, CDNF, DCHS2,
ARL8B, ENSG00000258655, CCNO-DT, TSNAX-DISC1, LINC00665, LOC124903398, CHCHD6, QRICH1, CRYL1, DAD1, PIK3R3, ACER2, KBTBD12, ZNF487, MRPS17, POC1A, TMEM182, SOX13, AL592164.1, ANO4, ACP6, KIFC3, WDR70P1, CR1, ENSG00000213904,
DNM1L, CGN, LTN1, FBXL6, TNKS2, SLC43A3, AC011603.3, H2AC16, AC110769.2, PPP2R1B, SFTA2, TDRD9, ARHGEF17, ENSG00000260714, PRPS1L1, FASTK, ENSG00000223377, AC116025.2, FIBCD1, AC004908.2, TNIK, BRD7P2, ADCY7, HSP90AA1, MCOLN3,
SIGLEC6, ELK4, ZSCAN31, KLHDC10, ACOT7, BBX, PELI1, EPB41L3, LOC101928335, RPL23AP8, ENSG00000223804, CTCF, ANKRD37, ARL17A, TMEM64, RN7SL429P, EIF2B3, ACAA1, FRMD5, ZNF271P, PRORSD1P, ALX4, DUSP26, MTLN, LRRC23,
ENSG00000169253, LINC01502, FKBP4P6, KIF23, AC087280.2, ABTB3, FKBP6, ENSG00000269968, GEMIN4, ENSG00000268049, ENSG00000254518, PDLIM1, RNF217, NKX6-3, ENSG00000234391, HLA-A, ENSG00000260081, CDK5RAP3, AC018761.2, ZNF823, LINC02901, NELFA, SEPHS2, RHBDL3, SLC26A4,
ETFRF1, BEND6, SFRP2, DIP2B, AC112236.2, MIA2, SRRT, LAMB2, POPDC1, ENSG00000264093, MIP, AL499627.1, ENSG00000256566, AC061961.1, MIEF1, ENSG00000232903, S100A13, UBQLN1, ETV3, AL008718.2, NRP1, SRRM3, TMX1, NVL, SH2D7,
VSNL1, MEGF8, RPL36, MRPL47, E2F2, DCLK2, UNC13A, NBR1, C17orf113, ENSG00000255093, DNAJC17, RPS12, METAP2, ZNF619, TEX101, AL161729.2, ZNF74, AL031710.2, DNAJC25, CIRBP, NSFL1C, DEMA1, SDCBP2-AS1, ENSG00000223398, SNX9,
CACNB1, MTHFD2, SUSD4, BRPF1, TBCA, HNRNPD, RTN4RL2, PHF24, JMY, ENSG00000188223, CREBBP, KDM4C, ENSG00000280186, TNFRSF11A, SERPINB9, ENSG00000254966, TAF10, VPS33B, TBC1D8-AS1, ENSG00000259088, NLRP4, PREPL, TNS2, PGM5P3-AS1, LPCAT2,
COPS2, SNRPG, GNPNAT1, MAP2K2, A1BG-AS1, TCP11L2, GARNL3, PRPF40A, INTS7, GPR160, AQP5-AS1, AC021087.4, ECEL1P2, ENSG00000225055, ZNF569, ENSG00000224318, CREB1, ERVMER34-1, ATP4A, LINC02985, NEDD8, SP7, SLC33A2, MLH1, PSRC1,
AP001476.3, FCHSD2, FRAT2, RPGRIP1L, CRISP2, LPAR1, ENSG00000203497, VWA8-AS1, LINC02777, LTO1, LYPD4, AQP5, ATP2C1, HOXB4, UBE2Q2P6, GADD45G, ENSG00000228624, ENSG00000228354, UXS1, ZNF211, CCSAP, RN7SKP118, COL19A1, ASIC4, AC015795.1,
SLC66A2, TIGD7, SCARNA16, INPP5B, ENSG00000260608, ACTA2, TRPT1, ZDHHC12, PHF3, RNU6-1309P, CCNG1, RNASE4, RNF24, P2RY6, KARS1, POMGNT2, EXOC1, MRPL13, PUM1, FSD1, IPO7, PIKFYVE, ATP23, DNAJC12, LOC124900247,
LYRM4, ENSG00000279827, FAT1, PSMD11, KCNIP1-AS1, CALB2, MYL6, AATF, ENSG00000260742, LOC101928994, TAF1C, PDZD8, MNX1, CD99P1, PKNOX1, PRPF19, LINC02361, ENSG00000271888, EFR3B, TMEM176B, AC093496.1, MIR4659B, CCDC47, CLCN7, CMTM8,
EML3, ZNF800, IGSF21, FBXL8, ANKRD33B, RN7SL371P, GLI1, EPB41L4B, ENSG00000267110, CHAC1, PDXK, DENND4C, LINC01016, MIR210HG, TMEM37, TUBGCP5, CES4A, TM2D2, RPL35P5, NDUFA6-DT, RBM17, FAM66B, EZH2, IRS2, FAXDC2,
GAS1RR, LINC00869, NFATC1, MIR6131, KCTD13, UBN2, BPESC1, DAZAP2, MIR3936HG, LPIN2, ENSG00000251405, PHLPP1, SBF2-AS1, DORIP1, MFAP1, CENPQ, CDIN1, NKAIN2, PDLIM2, QPCTL, SWT1, MZT2A, AP000892.1, SLC61A1, SLC22A11,
CUEDC2, TFIP11-DT, CCT6P3, ENSG00000230258, AC087752.3, ENSG00000227803, AC026471.1, RREB1, NEDD4L, ADAMTS18, ENSG00000256100, AIFM3, TBC1D22B, XPOT, RICTOR, LINC02236, EPN1, LINC00652, MATCAP1, GPD2, DCAF7, MORN1, ZNF84-DT, LINC01671, CTNNAL1,
ZNF703, BACC1, IZUMO4, LOC124900421, ANXA2R-AS1, ETFDH, TNFAIP3, HLA-DPB1, SPG11, APOO, FFAR4, PHETA1, AC084262.1, EPN2, SYDE2, ASB1, CCND2, AL353593.1, AC004233.1, GPA33, CD81, ZNF321P, VCP, CCK, RPS6KA1,
AC104564.2, MORC4, PPP1CA, TMEM134, PLAAT1, ENSG00000250938, KIF14, MAST4, TMEM201, HPS1, ZMYM3, ARHGAP6, CDK6-AS1, LOC124901355, ZBTB1, INAFM2, ECH1, NYAP1, PBX1, FBF1, OGFOD2, NAP1L5P1, AC138512.1, TBK1, PAGR1,
PPP2R5A, TSPAN11, ENSG00000229703, CDC14A, TOB1, CETN2, TNFRSF4, IKZF4, ENSG00000249345, PDE4D-AS1, ITGB2, LRRC38, CHERP, AC019349.1, TNRC6C, HINT1, ENSG00000267173, NOD1, RASL11A, TUBB2A, ENSG00000280890, SPTBN1, COMMD10, PEX13, ENSG00000105889,
CDK7, MIER3, LY6E, RPL5, AP000692.2, TNFRSF21, ENSG00000256030, ENSG00000270136, ENSG00000115239, IFIH1, HYCC2, WLS, ENSG00000251015, PLK1, C5orf58, CPNE7, ENSG00000237863, PTOV1, SLC7A11, SSBP2, XXYLT1, RNVU1-15, NF1, KLHL25, ARL4C,
SRA1, PLAGL2, RPH3AL, ENSG00000245281, CFAP45, LSM14A, ENSG00000261147, PFKFB4, MAP4K4, ENSG00000224467, SMIM10L1, CHKB-DT, DNAJB5-DT, ING5, LOC127814295, ENSG00000214145, AL691403.2, ZNF772, USP26, RHOBTB2, ACTR2, SLC35B3, CLDN10, C1orf220, NEK6,
POLR2L, RHBDD2, ENSG00000244239, PMF1-BGLAP, DSCR9, AC011479.3, USP37, SLC12A9, TIMM23, DNAJC19, TDH-AS1, ENSG00000260729, WASHC5, ARHGEF26, WDFY1, ENSG00000278922, LBH, LMX1B-DT, FAM133B, TRIM67-AS1, CEP112, KANSL1-AS1, C15orf61, HPCAL1, PEX16,
SMIM29, STK24, LINC01890, AC136475.9, ATPAF1, PXN-AS1, USP5, SAV1, C1orf53, RAB36, WFIKKN1, MMD, PMEL, C5orf34, UQCR11, ASPM, NUTM2B-AS1, ENSG00000278045, ZNF253, MCL1, DUOX1, CHROMR, OGFOD1, CCND3, VMA22,
DHCR24, MSRB1, IFI27L2, KHNYN, SPINT1-AS1, G0S2, MSANTD2-AS1, KLF2P2, INTS4, SUCLG2, ENSG00000279504, PVR, POU3F2, KBTBD11, SEMA4B, SGK2, ENSG00000273217, ZNF670-ZNF695, PHKA1, ENSG00000261242, ZSCAN32, AC026191.1, CHD3, AL359878.1, COL25A1-DT,
UBE2Z, ACCS, ENSG00000183308, RNU12, ENSG00000262772, VPS4A, ENSG00000279840, AKR1B1, MIR3188, NPY1R, STK26, ZNF230-DT, PFKL, MIR4441, FLT3LG, TNNT1, CATSPERQ, GALNT7-DT, LOC124901990, COL25A1, SERPINB6, POLA1, CSTF3, AC010735.2, UEVLD,
UQCC4, LRP4-AS1, B4GALNT1, SPATA17, LOC102723324, CTDSPL, STIP1, DYNLT3, ENSG00000266989, AF129075.2, ENSG00000230992, TEDC2, SHISAL2A, ENSG00000254067, DOHH, SUPT6H, CRELD2, ATP5F1E, SRCIN1, PRKCH-AS1, GPR162, NCAPD2, TNFRSF1A, YARS2, AHNAK,
NAE1, PDGFA, FOXD3-AS1, RAB31, RGS19, CCNA1, PTGES3L-AARSD1, ERCC5, AKAP1, LOC101927495, TXNDC12, ENSG00000263620, ATAD3C, CHRM4, ENSG00000225046, AKAP12, PELI2, TRIM44, ENSG00000283010, MRPS18A, RUVBL1, GANAB, ICAM5, USP8, ZNF512,
HOXC10, ANO6, UBE2M, AC002456.1, THRB, FBXL9P, AC010327.5, ZYX, JMJD1C, SH3TC1, YPEL3, WDR73, POLR2I, AC010719.1, LINC02028, EEF1D, CDC42EP2, TSPAN4, ENSG00000272710, ZSWIM4, ULBP2, SRGAP3, ENSG00000272297, LEPROTL1, AMPD2,
PYCARD-AS1, DCAF5, GRAMD2A, ATXN1L, REXO5, TSPYL6, ENSG00000227001, NME1-NME2, IRF2, MCM6, NOXA1, RBPJL, LINC01275, ABCF1, SNORD4A, FA2H, AC109322.1, ANP32B, DIMT1, AMIGO1, PHLDA3, ENSG00000203546, ATMIN, TERF2, ZNF780A,
ENSG00000241621, ENSG00000186301, FOXQ1, ENSG00000260774, RNU2-64P, LINC03052, TULP3, ZNF724, AC027243.2, ANKMY1, LMO7, SH3YL1, PPP1R7, RFFL, TMEFF2, DENND3-AS1, PARN, ENSG00000265818, NMRK2, SLC41A3, PRDM1, MED28, POLG, ZCCHC7, RNF223,
WDR19, DPY19L2P1, ANKRD17, PPP5C, CGAS, DNAJC13, ANKS6, ENSG00000214826, ZNF396, ENSG00000253242, SOD2, MIPOL1, EPM2A-DT, DDB1, CD320, EXOC3L1, MFSD2A, TSPO, MAPK4, RANBP3, MIR4787, ZBTB7A, PPP5D1P, CTSL, SNHG5,
ENSG00000203321, GPBP1L1, VPS50, MIR4434, SNRNP200, MAPK3, HM13-AS1, LINC01126, ATG4A, ENSG00000271028, APLP1, LOC105371083, NRF1, CCNJ, MALSU1, HERC4, NAMPT, NSUN5, ENSG00000204188, HASPIN, SLC26A11, C11orf71, ZNF292, PSMC5, OTUD6B-AS1,
ENSG00000149557, TAF15, PPP2R5B, PAGE1, SNHG32, RAB1B, HSP90AB1, DUX4L8, DLK2, AC108693.2, MLF1-DT, ZNF417, CAMTA1, PARVB, CLP1, ENSG00000259286, UNC50, AC131934.1, MKKS, ENSG00000261717, MAST1, RAP1GAP2, SANBR, R3HCC1, RNF166,
SYNM, AC103564.1, ZDHHC24, FAM120AOS, PCDHB10, CCT6P1, ENSG00000265451, LINC01844, SLC27A2, SOCS2, ENSG00000260498, COG2, LOC100422497, AC016586.1, AC011500.3, ENSG00000259498, ILK, CYTOR, HLA-DMA, RPL37A, NDUFB8, SAR1B, TEKT3, SGSH, ENSG00000226386,
PLEKHG5, POLDIP3, AL645924.1, SUV39H2, BBS7, TCF20, CBFA2T3, KRCC1, ENSG00000283352, RPS29, KCNK12, ENSG00000237980, STX18-AS1, TCAM1P, CRTC3, ZHX2, LOC124907890, NPL, KRT19, ATPAF2, CAD, ZNF410, ZNF789, ABHD6, BAIAP2L1,
CDC27, C2CD3, ENSG00000254829, ANKRD50, SCIRT, ADGRG7, MCM5, TOPBP1, WDR13, CCDC90B, PRELID3BP5, SMDT1, ZNF451, EIF4EBP2, SND1, ABHD11, P4HA3-AS1, LINC02757, ADHFE1, ALDOA, LIN28B, ENSG00000267287, NEUROG2-AS1, SS18, TMEM87A,
MAPKBP1, ST6GALNAC6, NPEPPS, FRY, RPS6KB1, ENSG00000262583, COG8, RBM26, OTUD3, NSUN7, GGH, AC015912.3, PRKRIP1, ZBTB7C, ENSG00000272734, PIGQ, CBX1, ITGB1BP1, AL133232.1, MGA, PARP11, RBM12, UPF3B, SECISBP2, ISY1,
DHDH, ATP5F1C, HDHD2, NUDT9, AC016773.1, CR1L, PDCD2L, ENSG00000244619, FES, DIAPH3, SIRT7, CORO6, ITGA11, SWSAP1, VWA8, VTRNA2-1, CYP51A1, TIAM1, MMP28, AC105219.2, PKHD1L1, EMC1-AS1, RPS21-DT, ENSG00000224157, ENSG00000273269,
KNL1, LLPH-DT, CXorf58, ENSG00000281348, ANKRD26, RTN4IP1, FOS, AC114956.1, DAG1, GTF2A2, ENSG00000258748, SSR4P1, ZNF398, GEN1, SLC25A1, SNX17, ZCCHC4, TLDC2, DECR2, SNRPD1, MKI67, CTDP1, RPL4, G3BP2, MADCAM1,
ENSG00000220666, ENSG00000196826, ANG, MTCH2, ASAH2B, ANKLE1, ZSWIM5, ISG20L2, FGF14-AS2, AC091564.2, LOC101928965, TINF2, TBCB, ENSG00000280152, TGOLN2, ENSG00000260148, SENP7, MKRN1, ENSG00000188185, LHFPL3, MAP3K15, OTUD7A, AC010632.1, DNAJC9-AS1, UNC13B,
ENSG00000229237, SNX10, GTF3C2, GUSBP1, FRMPD1, ENSG00000267191, SAMD5, AC008115.1, MIR4638, AL358472.4, ENSG00000272145, EIF3I, MGAT4D, LOC105369728, PINK1, HLX-AS1, AP002856.2, DRAM1, TMEM167B, BIRC2, ACOX1, ARL5B, MYLK, DBNDD2, MIR4525,
MARCHF6-DT, STIM1, ENSG00000254013, TRG-AS1, EIF4B, OTOG, PNMA6E, HEPH, TUSC2, UGDH-AS1, CYP51A1-AS1, DDIT4L, WDCP, MDFIC, MMP15, AP001269.4, ENSG00000274430, ZNF587B, ENSG00000271216, SLC25A32, ENSG00000283627, POLR2G, RNF187, EXOC7, P4HA1,
FTLP16, ELAC1, ITGA7, CMBL, SIN3B, ENSG00000177738, TPI1P2, CRAMP1, TBC1D12, VEZT, CIITA, UGT8, SLC26A5, MVD, MRNIP, MANEAL, NPM2, DNAAF10, ING2, SRD5A3-AS1, MGAT4B, FBXW4P1, RPF1, CADM2, ALOX12B,
OSBPL8, HSPB8, ENSG00000245750, ENSG00000261647, ZNF101, NCAPH, SNHG20, AC026471.4, C2CD2, ZNF775, DIS3L, FAM131B-AS2, EPOR, TRRAP, ZNF668, DDX11-AS1, RBM15, ENSG00000239985, TNKS2-DT, MRPS28, RADIL, FMNL1, CCDC157, PLXNB2, ELL3,
DCLK1, ENSG00000224311, DPP7, PEX1, ZBTB3, KIAA2013, SMPD3, ENSG00000274775, ARSB, FOXB2, SBK2, ENSG00000228928, ANKRD13C, POLR2J4, SEMA4G, SPRING1, SIRT6, ENSG00000238045, ASCL2, ENSG00000248795, GALNT10, MIR6090, WASHC2A, DPH5, CAT,
FAM169BP, CAMK2G, CSNK2B, CLHC1, HPF1, TMEM185B, NUDT15, GPR137C, ENSG00000225938, ENSG00000213197, ENSG00000257052, NTRK2, LOC283683, RCCD1, ZFHX3-AS1, AC092535.4, POLR2D, IGKC, CRTC3-AS1, SLC5A3, TMEM222, ST6GALNAC4, AC108488.1, UBQLN2, IGF2BP3,
C11orf24, AC018680.1, CDKN2B-AS1, IL18RAP, FBXO17, CCDC86, CPEB4, CUX1, FOXP1, FRMD4A, TMSB4XP4, RELA, LINC01260, FBN1, ENSG00000236200, IL20RA, ENSG00000280916, AC243829.1, MZF1, PTPMT1, RAB35-AS1, PHF20L1, MAF1, ENSG00000228903, SATB1,
RC3H1, ZRANB2, XRCC6, UBE2O, HCCS, LANCL1, ACTG1P25, UBTD1, TNIP1, LINC01003, CD46, CAPZA1, SETD3, CCR4, ENSG00000258290, VPS36, NUP54, NFX1, SEC13, METAP1, CIPC, DCTN3, AC008735.2, MARF1, TPM1,
DDX47, ZNF839, ALG9, TDRKH, PSMD2, ZNF57, MIR4664, PRKCI, KIAA1958, LIN9, DNASE1L1, TMPO, SDF2L1, TOLLIP, SEPTIN7P11, NONO, COL18A1, ENSG00000259621, P2RX5-TAX1BP3, PCNA, ZNF79, CACNA1H, ZNF225-AS1, XRN1, NEURL2,
TMCC1, PIGX, DHDDS, LINC02980, ATP2B1, ENSG00000254553, HGSNAT, FEM1B, NFKBIA, GON4L, TRIM8, MCAM, LINC00933, TRPA1, PTPN13, LTK, TYW2, RGS17, CHCHD1, MAGED1, SHD, TMED4, ENSG00000257155, TP53I11, AC021188.1,
ENSG00000278993, SLC5A6, CD63-AS1, SDHAF2, FIRRM, ATF6, GNL1, SERPINI1, SURF4, MCM3AP-AS1, FOXRED2, TYMP, CFAP54, RTRAF, CETN3, CLDN3, SEPTIN2, KIDINS220, CORO2A, ENSG00000213204, DFFB, CDT1, AP1S1, PGAP6, COL4A6,
ANAPC5, HMGCS1, SLC7A5P1, MEAK7, ENSG00000255513, AC005332.4, RABEP2, ENSG00000272662, RNU1-6P, MYCL, PRKAA1, ISCU, SYNJ2BP-COX16, LINC00261, ENSG00000273724, HSCB, TM7SF2, FUNDC2, GNPAT, RAPGEF5, VSTM2A, AASDH, AHSA2P, AATBC, IDE,
PIP4P1, TSKU-AS1, IL17D, PITX1-AS1, MRPL39, LINC00668, ART4, SORCS2, AKAP11, LINC00466, SNAP25-AS1, ENSG00000279809, TRIOBP, DFFA, MIR659, AC005342.1, GPRIN1, TPBG, NDUFA7, KCTD16, SBNO1-AS1, KCTD7, ZMAT4, ENSG00000258675, PDLIM4,
SERPINE1, CD163L1, POLR2F-AS1, ENSG00000277830, ANKRD9, MIR193A, PTPRA, TIGD1, ENSG00000235182, ACSF2, WDR25, AC009950.1, AC008443.4, MIR4530, AHI1, ENSG00000276784, ATG7, SGF29, NRDE2, ENSG00000204434, IMPDH2, IER3IP1, PCGF1, HACL1, ANKMY2,
AL353708.3, KGD4, ENSG00000235058, ZDHHC18, AQP11, LOC124903629, NHLRC4, RNF149, CHRNA3, MED15, PEX11G, PTPDC1, NR2E1, CSNK2A1, TAF9, MPRIP, ZSWIM3, MIR4746, ENSG00000235010, NDST2, ARL14EP, RUBCNL, CLSTN1, CDK5, TMEM184C,
MAPK15, RAE1, HORMAD2-AS1, ACTR3B, BX072579.2, ZNF93, ZCCHC18, FERD3L, BSDC1, FBXO46, KEAP1, RP9, KIF20B, ANXA11, SPACA9, S1PR1, SLC6A17, ENSG00000237126, LOC100420083, SLU7, SGK1, SLC30A8, TECR, THAP7-AS1, SAMD8,
NRAV, ENSG00000270591, SYPL1P2, ATL2, AC010913.1, INPP5K, KDM2A, ADCYAP1, DNAH7, DSTN, ELK3, SAP25, RRAD, UBA7, SOHLH2, KCNQ4, KCMF1, ENSG00000283577, AL139035.1, IGBP1, AL121944.1, TAF7, HYCC1, ASXL1, ITGA5,
CYTH2, ENSG00000283189, ENSG00000248587, INKA2, CUTA, ENSG00000264575, MED28-DT, RNPEP, ENSG00000267022, PNKD, KCNK7, ENSG00000243995, ENSG00000105793, RFK, DESI1, PURA, ZSCAN5A-AS1, NKD1, ENSG00000272192, SC5D, CDH17, NRN1L, RNASEK-C17orf49, PCBP4, HAGHL,
CASD1, DUSP14, ZNF17, CTU1, TCL1A, MIR4716, IL12A, LINC00839, DGCR2, ELOC, RAB9B, PHF10, ANKRD13C-DT, GUCY1A2, GTF2H1, RIN1, FBXO33, AK5, MTMR9, ENSG00000223473, LAMB1, HLF, AC017100.1, DLD, GS1-24F4.2,
GTF2E2, PRKN, TRNT1, RPS6KA6, SPMIP8, ENSG00000258658, FLJ38576, ERCC3, AL049597.2, AC016700.3, VPS13A-AS1, ZNF181, ENSG00000259319, NLRP11, KCNQ1DN, RALGAPA1, SIDT2, USF2, HSF4, GMPS, ENSG00000227141, POU5F1, HAUS7, ERICH1, PTPRJ,
NAV2-AS3, ZNF169, ENSG00000251680, RPS17, AL050402.1, MAP3K4-AS1, TIPIN, ENSG00000231513, TPX2, ENSG00000244265, GABARAPL1, KCP, ELAPOR2, ENSG00000266907, INSIG1, ZMYND15, SMARCA1, NFIX, ARL2BP, PER3, BAZ1A-AS1, ARMC7, AL121929.2, AC069185.1, NUP133,
ENSG00000228242, WTAP, FILIP1L, DCTN6, CNBP, MORN2, ZNF236, KLF10, FAM117A, CDKN1B, ZNF780B, ABI2, ENSG00000250600, SYTL1, JMJD4P1, MNAT1, MCIDAS, ENSG00000261575, ACTN4, NAXD, KISS1R, MAPRE2, BARX1, LHPP, PPP2R3A,
FBXW7, ZNF611, PABPC4, HOXC9, GGNBP2, PCGF3-AS1, PSAT1, AC090527.3, AC092117.1, DPP10-AS1, PBLD, CEP131, ANKRD42-DT, CRIPT, ENSG00000262728, ENSG00000261067, LOC102723701, SLC9A6, AP001160.3, CNOT11, ENSG00000229666, TMEM181, DPYD, ENSG00000279152, RPL27,
AGAP2-AS1, ENSG00000282682, HNRNPMP2, TRA2B, ENSG00000254010, SNX33, DLX6, PPME1, RN7SK, AC084809.1, LTV1, RARA, TNNT3, BRWD1, ZZEF1, SNORD1C, TRAM2, COPRS, PBX4, LINC01743, RELL1, CAMTA2, PROSER3, UTRN, CCNP,
ENSG00000237301, RPS15A, B4GAT1-DT, MRPL37, USH1G, AC117383.1, SCAMP4, ATN1, MBTPS1, UNC13D, GCC2-AS1, ASGR1, UBTF, PGLS-DT, CDH1, REXO2, SPRY2, YBX3, CIDEB, ATP5PB, PNPT1, PSMD12, MICOS10, ADORA2A, DYRK4,
KAT8, LINC00690, ENSG00000283108, CYB5B, ENSG00000254979, TPD52, CENPS-CORT, ENSG00000235035, TMEM198B, UBE2K, CMTM7, ANKAR, ZNF510, CACNA1G-AS1, KLHL11, ENSG00000279114, C2CD4C, SCAMP3, LINC00051, ZPR1, NT5C2, SMAD7, TRIM6-TRIM34, MAGED2, PIGO,
TBC1D32, ZNF107, LINC00607, CXorf38, NOMO1, LIF-AS1, SYCE1, ALAD, RBM46, CYP26C1, DNAJC30, PCBD1, HDAC9, ENSG00000279069, ENSG00000263063, DCAKD, RBX1, HAUS8, PRNP, ENSG00000255663, ENSG00000261071, WNT11, UPP1, CCDC73, VCAN,
PEMT, AC018552.2, BX539320.1, POC5, GTF2IP12, ENSG00000260018, RGL2, WDR12, GALC, MYL9, ABCC10, ENSG00000257327, CNGB1, ZNF672, ABCC4, LINC03014, C3orf86P, SDHAF1, ARF1, AC009961.1, SSX3, EPM2AIP1, AC023790.2, FAM221A, RNF123,
ENSG00000111850, IFT22, KRT8, IRF5, RPP21, TRBJ2-5, ENSG00000234494, ADNP-AS1, ENSG00000201533, FKBP2, NCEH1, ATP5MG, MED20, ENSG00000229947, AL590714.1, PPARGC1B, SLC45A4, AC116351.2, LURAP1, ENSG00000227195, POLR1B, SCAF4, ENSG00000280426, VPS37D, LOC105376892,
AC027801.1, CCDC187, GCSAML, TM6SF1, C19orf47, MGAT1, EPHX2, CCDC142, ENSG00000272162, AC136475.3, CDH24, ENSG00000257379, SARNP, UFC1, AL589843.1, SPO11, TIMMDC1, SPARC, WSB2, C22orf46P, RPL36A-HNRNPH2, ANXA9, AL512625.2, ENSG00000269118, ZNF766,
IGLV11-55, PXDC1, EIF4E2, LYAR, LONRF1, TMEM263, ZNF623, CTTNBP2NL, WDSUB1, SP6, AC025048.1, CNN2, GCA, GLTP, LINC00656, HOXA10, NABP2, MPHOSPH6, TMEM167A, HSPBAP1, MIS18A, TIGD4, ENSG00000227634, CKAP2-DT, SKA2,
CTNS, FLYWCH1-AS1, CIART, AP000894.4, ENSG00000231170, TRAPPC10, MBD4, PIM1, ADAMTS2, SF3B1, ENSG00000266202, DNAH1, KDSR-DT, SLF2, PXYLP1, ENSG00000261029, UBALD1, MAP3K11, ENSG00000224637, ZNF529-AS1, ARPC4-TTLL3, EED, ZIC3, TM2D3, ENSG00000279641,
DNAH11, RAET1E, ENSG00000230216, MRAS, MTFR1, NUDC, ZC3H11A, PARP2, IAH1, ENSG00000283138, SIRAL2, MSX1, AF241728.1, ENSG00000245156, EPG5, PRKAR1B, PPT2, USP27X, RPL7P25, ZNF761, TENM3, ARHGAP9, CATSPERD, CRABP2, SSR2,
CRY2, APTR, ECM1, SLC39A4, DUBR, PTGDS, DPEP2NB, OSBPL3, DTD2, CASP3, EMC1, SH2D3C, AL133343.1, SOD1, TMEM218, EHBP1-AS1, ENSG00000273432, RILP, ADGRA3, MIR3143, ENSG00000225302, RBM33-DT, MIR3689D2, TRADD, NUP98,
VWDE, AC006058.3, LARP7, LNPK, LDLRAD3, AARD, RAB11FIP5, LINC02843, NAA10, U47924.1, AEBP2, STAP2, RPRD2, NMD3, TMTC3, RNASE11, HBM, TFDP1, RNASEK, LARP4B, MEST, VPS4B, AP4M1, PER2, SRP72,
SH3GL1, SSR1, COPS3, PRR16, ZBTB18, SUN3, CACNA2D3, PGR, STN1, HSPA1L, AGPAT3, ADGRB3, ADGRE2, ENSG00000272916, LAMC3, TTC39B, MPI, SFMBT2, ISL1-DT, VASP, BTBD10, YEATS4, LOC124900217, ITPR1, YME1L1,
PARK7, ENSG00000253390, AC008825.1, ISL2, GNPTAB, NUDT1, SHE, LINC01606, R3HDM4, SIX2, RIC3, ZNF121, INSIG2, VPS53, ENSG00000229358, TMEM179, ENSG00000250634, ENSG00000231770, SLC2A4, CCDC24, CRIP2, CDK16, ENSG00000226853, TRBV29-1, DHH-AS1,
ENSG00000262099, RPL22L1, TTC23L, ENSG00000231643, ADAMTS9-AS2, TMEM33, ENSG00000271949, IL10RB, RNF2, FBXO32, ENSG00000272762, ZWINT, NFRKB, FN3KRP, GCLM, KLHDC8B, MLNR, CDS2, GFM2, CFDP1, NUP35, ADGRL1, ZNF316, MRPS12, MAN2B1

Factor: E2F6 (E2F transcription factor 6)
